NI-42
Homo sapiens, Probes & Drugs

Targets (6):
- BRD4 (bromodomain containing 4): biochemical pActivity 5.35
- BRD1 (bromodomain containing 1): biochemical pActivity 7.0
- BRPF3 (bromodomain and PHD finger containing 3): biochemical pActivity 6.3
- BRD9 (bromodomain containing 9): biochemical pActivity 6.24
- BRPF1 (bromodomain and PHD finger containing 1): biochemical pActivity 7.75
- BRD7 (bromodomain containing 7): biochemical pActivity 7.09
